# peptidyl-proline 4-dioxygenase activity

Organism: Rattus norvegicus
Source: Gene Ontology annotations
Aspect: molecular function
Evidence codes: IBA biological aspect of ancestor; IDA direct assay; IEA electronic annotation; ISO sequence orthology; ISS sequence or structural similarity

Catalysis of the reaction: peptidyl L-proline + 2-oxoglutarate + O2 = peptidyl trans-4-hydroxy-L-proline + succinate + CO2.

Genes annotated directly (3):
- Egln2 (egl-9 family hypoxia-inducible factor 2): enables, IDA PMID:15925519; IBA; IEA; ISO
- Egln1 (egl-9 family hypoxia-inducible factor 1): enables, IBA
- Egln3 (egl-9 family hypoxia-inducible factor 3): enables, ISS; IBA; IEA; ISO

Further genes annotated to more specific terms (5):
P4ha2, P4hb, P4htm, P4ha3, P4ha1

Identifier: GO:0031545
Parent terms: is a peptidyl-proline dioxygenase activity
Child terms with annotated genes: procollagen-proline 4-dioxygenase activity (4); hypoxia-inducible factor-proline dioxygenase activity (4)
